negative regulation of potassium ion export across plasma membrane
Homo sapiens, Gene Ontology annotations

Any process that stops, prevents or reduces the frequency, rate or extent of potassium ion export across the plasma membrane.

Identifier: GO:1903765
Synonyms: down regulation of potassium ion export across plasma membrane; down-regulation of potassium ion export across plasma membrane; downregulation of potassium ion export across plasma membrane; inhibition of potassium ion export across plasma membrane
Parent terms: is a negative regulation of potassium ion transmembrane transport; is a regulation of potassium ion export across plasma membrane
Regulates: negatively regulates potassium ion export across plasma membrane
Aspect: biological process
Evidence codes: IDA direct assay; IEA electronic annotation

Genes annotated directly (6):
- KCNE3 (potassium voltage-gated channel subfamily E regulatory subunit 3): involved in, IDA PMID:22987075
- KCNE5 (potassium voltage-gated channel subfamily E regulatory subunit 5): involved in, IDA PMID:18313602
- KCNH2 (potassium voltage-gated channel subfamily H member 2): involved in, IDA PMID:7604285; IDA PMID:8587608
- NEDD4 (NEDD4 E3 ubiquitin protein ligase): involved in, IDA PMID:17289006; IEA
- NEDD4L (NEDD4 like E3 ubiquitin protein ligase): involved in, IDA PMID:17289006; IEA
- WWP2 (WW domain containing E3 ubiquitin protein ligase 2): involved in, IDA PMID:17289006
